Muscle Degeneration
Homo sapiens, Harmonizome dataset DisGeNET Gene-Disease Associations

pathological deterioration of muscle tissue, often accompanied by loss of function (Mammalian Phenotype Ontology, MP_0000749)

Link: https://www.disgenet.org/browser/0/1/0/C0234958
Set type: disease
Association: gene-disease associations curated from genetic association studies
Measurement: genetic association by data aggregation from genome-wide association and other genetic association studies

Genes (69):
ACTA1, AR, ARIH2, ATP2A1, ATP2A2, BHLHE40, BMP2, CAPN3, CBLL2, CCT3, CENPX, CISD2, CLP1, CLU, CNNM1, COLEC12, CRMP1, CTF1, DAG1, DAPK2, DENR, DES, DMD, DNAH8, DNM1L,
DUX4, DYSF, FHL1, FKRP, FKTN, FRG1, GAA, GPR180, HEXIM1, HGF, IL10, ITGAM, MB, MME, MSTN, MUL1, MYH2, MYOT, NOTCH3, OPA1, PABPN1, PANX1, PANX3, PARP1, PAX7,
PINK1, PPID, PPIF, PRKN, PTRH2, RET, RGS12, SGCB, SGCG, SIL1, SOD1, STIM1, TARDBP, TBP, TBPL1, TRPV2, TYRP1, UCP1, UTRN
